# endoplasmic reticulum quality control compartment

Organism: Caenorhabditis elegans
Source: Gene Ontology annotations
Aspect: cellular component
Evidence codes: IBA biological aspect of ancestor; IEA electronic annotation

A subcompartment of the endoplasmic reticulum in which proteins with improper or incorrect folding accumulate. Enzymes in this compartment direct proteins with major folding problems to translocation to the cytosol and degradation, and proteins with minor folding problems to the ER, to interact with chaperon proteins.

Genes annotated directly (4):
- F10C2.5 (alpha-1,2-Mannosidase): located in, IEA
- ZC506.1 (alpha-1,2-Mannosidase): located in, IEA
- sel-11 (E3 ubiquitin-protein ligase hrd-1): is active in, IBA
- C47E12.3 (alpha-1,2-Mannosidase): located in, IEA

Identifier: GO:0044322
Synonyms: ER quality control compartment; ERQC
Parent terms: is a cellular anatomical structure; part of endoplasmic reticulum
